calcium-dependent protein binding
Mus musculus, Gene Ontology annotations

Binding to a protein or protein complex in the presence of calcium.

Identifier: GO:0048306
Parent terms: is a protein binding
Child terms with annotated genes: calcium-dependent outer dynein arm binding (1)
Aspect: molecular function
Evidence codes: IBA biological aspect of ancestor; IDA direct assay; IEA electronic annotation; IPI physical interaction; ISO sequence orthology; ISS sequence or structural similarity

Genes annotated directly (28):
- Pdcd6 (programmed cell death 6): enables, IPI with UniProtKB:O94979 PMID:17214967; IEA; ISO
- S100pbp (S100P binding protein): enables, IEA; IBA; ISO
- Syt1 (synaptotagmin I): enables, IPI with UniProtKB:Q00262 PMID:15774481; ISO; IEA
- Cpne3 (copine III): enables, ISS; IEA; ISO
- Kcnip3 (Kv channel interacting protein 3, calsenilin): enables, IPI with Kcnip3 PMID:15746104; IPI with Cln3 (has input Cln3) PMID:17189291
- Selp (selectin, platelet): enables, IDA PMID:7524641
- Tnnc1 (troponin C, cardiac/slow skeletal): enables, IBA; IEA; ISO
- S100a6 (S100 calcium binding protein A6 (calcyclin)): enables, IBA; IEA; ISO
- Syt6 (synaptotagmin VI): enables, IPI with Stx1a PMID:15774481; IPI with Stx1b PMID:15774481; IPI with UniProtKB:Q00262 PMID:15774481
- Nrxn1 (neurexin I): enables, IDA PMID:19098102
- Nsmf (NMDA receptor synaptonuclear signaling and neuronal migration factor): enables, ISS; ISO
- Cln3 (CLN3 lysosomal/endosomal transmembrane protein, battenin): enables, IPI with Kcnip3 (has input Kcnip3) PMID:17189291
- S100a1 (S100 calcium binding protein A1): enables, IBA; ISO
- Stx2 (syntaxin 2): enables, IPI with Syt1 PMID:15774481; IPI with Syt6 PMID:15774481
- Anxa1 (annexin A1): enables, IEA
- Syt8 (synaptotagmin VIII): enables, IPI with Stx1a PMID:15774481; IPI with Stx1b PMID:15774481; IPI with UniProtKB:Q00262 PMID:15774481
- Chp1 (calcineurin-like EF hand protein 1): enables, ISS; IEA; ISO
- Spaca9 (sperm acrosome associated 9): enables, IPI with Calr PMID:24256100; IPI with Cabp1 PMID:24256100
- Slc24a4 (solute carrier family 24 (sodium/potassium/calcium exchanger), member 4): enables, IPI with UniProtKB:P0DP27 (occurs in brain) PMID:33199372
- Anxa2 (annexin A2): enables, IEA
- Anxa3 (annexin A3): enables, IEA
- S100b (S100 protein, beta polypeptide, neural): enables, IBA; IEA; ISO
- S100a11 (S100 calcium binding protein A11): enables, IEA; IBA; ISO
- Snap25 (synaptosomal-associated protein 25): enables, ISS (occurs in brain); ISO
- Calm2 (calmodulin 2): enables, IPI with Slc24a4 (occurs in brain; part of negative regulation of calcium ion export across plasma membrane) PMID:33199372; ISO; IEA
- Lrp8 (low density lipoprotein receptor-related protein 8, apolipoprotein e receptor): enables, IPI with Reln PMID:10571240
- Vamp2 (vesicle-associated membrane protein 2): enables, ISS (occurs in brain); ISO
- S100a4 (S100 calcium binding protein A4): enables, IBA; ISO; IEA

Genes annotated directly: enables, IEA; ISO (18):
Masp2, Anxa4, Vps37b, Pef1, Casq2, Slc9a1, Tsg101, A2m, Plscr3, Vps37c, Anxa11, Rac3, Rbm22, Stmn2, Anxa7, Tnni3, Sec31a, Mbl2

Genes annotated directly: enables, ISO (24):
Cabp1, Cd177, Cd209b, Cd209d, Ddx5, Fcna, Fcnb, Grin2a, Grm4, Grm7, Hnrnpm, Lypd10, Lypd11, Mbl1, Mgp, Mmp13, Myo1d, Myo5a, Nos1, Pdcd6ip, Snx27, Syn2, Tnnt3, Vldlr

Genes annotated directly: enables, ISO; IEA (7):
- Calm1 (calmodulin 1)
- Stx1a (syntaxin 1A (brain))
- Calm3 (calmodulin 3)
- Wfs1 (wolframin ER transmembrane glycoprotein)
- Syn1 (synapsin I)
- Masp1 (MBL associated serine protease 1)
- Cplx2 (complexin 2)

Genes annotated directly: enables, IBA (15):
- Crnn (cornulin)
- Gm5849 (predicted gene 5849)
- S100a10 (S100 calcium binding protein A10 (calpactin))
- S100a13 (S100 calcium binding protein A13)
- S100a14 (S100 calcium binding protein A14)
- S100a16 (S100 calcium binding protein A16)
- S100a2 (S100 calcium binding protein A2)
- S100a3 (S100 calcium binding protein A3)
- S100a5 (S100 calcium binding protein A5)
- S100a7a (S100 calcium binding protein A7A)
- S100a7l2 (S100 calcium binding protein A7 like 2)
- S100a8 (S100 calcium binding protein A8 (calgranulin A))
- S100a9 (S100 calcium binding protein A9 (calgranulin B))
- S100g (S100 calcium binding protein G)
- Sntn (sentan, cilia apical structure protein)

Further genes annotated to more specific terms (1):
- Clxn (calaxin)
